Stress, Psychological
Homo sapiens, DisGeNET, all sources

UMLS: C0038443
Class: Mental or Behavioral Dysfunction

Score 0.1 to 0.3 (5):
BDNF CRH FKBP5 NR3C1 SLC6A4

Score below 0.1, mostly text-mined (194):
IL6, IL1B, AVP, CRP, MAOA, POMC, TNF, ADRB2, APOE, COMT, CRHR1, CNR1, HSD11B1, NR3C2, MMP9, NPY, OPRM1, MORC1, PSS, LOC110806262, ADCYAP1, ADRA2A, AMY1A, AMY1B, AMY1C,
CHGA, HTR1A, HTR3A, IL1A, KRT7, LEP, OPRD1, OPRK1, OTX2, OXTR, SERPINE1, PLAT, PRL, REN, CCL2, TAC1, TAL1, C1QL1, ACAD8, SCLY, MIR155, LINC02210-CRHR1, ABO, ACHE, ADCYAP1R1,
ADRB1, AGT, ABCD2, AMH, ANK3, APP, ATR, AVPR1A, BDKRB2, DST, CACNA1C, CAD, CALB1, CALCA, CALM1, CALM2, CALM3, CAT, KRIT1, CD59, CDH13, KLF6, CORT, CRHBP, CRHR2,
CRK, MAPK14, CSTA, CYP21A2, ACE, DCX, DNMT1, DNMT3B, DRD2, DRD3, DRD4, DUSP2, EDN1, ELK3, ESR1, FASN, FMR1, GABPA, GABRA2, GABRA6, GRIA3, GRIN1, GRIN2B, GRM5, GSK3B,
HDAC1, MNX1, HSD11B2, HTR1B, HTR2A, HTR2C, HTR5A, IFNG, IDO1, IRF6, KCNJ6, LBP, LGALS1, LTBP3, MBP, MECP2, MEFV, MFGE8, MPO, NUCLEOLIN, NFE2L2, NFKB1, NFKBIA, NGF, NKTR,
NOS3, NOTCH1, PLAU, PRKCA, PRKCB, MAPK1, MAPK3, MAPK8, PTH, ROM1, S100A8, SHBG, SLC1A1, SLC16A1, SSR2, PPP1R11, TDO2, TFPI, TLR2, TLR3, TLR4, TPR, UCN, UROD, VIP,
TRPV1, XBP1, AIMP2, EPX, PSMG1, TNFSF10, PER2, TRIP12, GRAP2, HOMER1, HDAC9, KEAP1, HDAC5, WASF2, CREB3, AHSA1, SMG1, KDM6B, SIRT1, RNF19A, NECTIN3, POLDIP2, RNU1-1, MCAT, GAL,
NUB1, INPP5K, DEFB103B, SFMBT2, FTO, MCPH1, CAMKMT, EBPL, PRRT2, SLC46A1, TRIM9, PRAP1, TPH2, NPSR1, MIR206, MIR21, DEFB103A, MBOAT4, C20orf181
